Phenotype: ionic stress resistance: increased (manganese(2+))
Species: Saccharomyces cerevisiae S288C
Database: Saccharomyces Genome Database phenotype annotations
Parent terms: is a ionic stress resistance: increased

Genes whose perturbation gives this phenotype (4):
- CCZ1 (Ccz1p): null, classical genetics PMID:11069774
- PTK2 (protein kinase PTK2): null, classical genetics, manganese chloride (2mM), increased tolerance to manganese ions at concentrations toxic to wt cells PMID:38053573
- VCX1 (Vcx1p): overexpression, classical genetics PMID:17603109
- YPT7 (Rab family GTPase YPT7): null, classical genetics PMID:11069774
